Relations of Homo sapiens CTTNBP2 in curated interaction databases, through Pathway Commons

CTTNBP2 interacts with ACTB (BioGRID) [PMID 34079125]; APPL1 (IntAct/BioGRID) [PMID 23414517]; ATP6V1G1 (BioGRID) [PMID 33961781]; BMAL2 (IntAct/BioGRID) [PMID 32296183]; CCDC136 (IntAct/BioGRID) [PMID 28514442, 33961781]; CCT2 (IntAct/BioGRID) [PMID 18782753]; CCT3 (IntAct/BioGRID) [PMID 18782753]; CCT5 (IntAct/BioGRID) [PMID 18782753]; CCT6A (IntAct/BioGRID) [PMID 18782753]; CCT8 (IntAct/BioGRID) [PMID 18782753]; CTTN (BioGRID/HPRD) [PMID 9813110, 35271311]; CTTNBP2NL (IntAct/BioGRID) [PMID 18782753, 24255178]; DYNLL1 (BioGRID) [PMID 33961781, 35271311]; DYNLL2 (BioGRID) [PMID 33961781, 35271311]; FAM86C1P (IntAct/BioGRID) [PMID 32296183]; HSF2BP (IntAct/BioGRID) [PMID 32296183]; INCA1 (IntAct/BioGRID) [PMID 32296183]; KRT14 (IntAct/BioGRID) [PMID 32296183]; MAGEA11 (IntAct/BioGRID) [PMID 32296183]; MAP4K4 (BioGRID) [PMID 32640226]; MAPRE3 (BioGRID) [PMID 34079125]; MEI4 (IntAct/BioGRID) [PMID 32296183]; MOB4 (IntAct/BioGRID) [PMID 18782753, 19156129, 37536630]; NUDCD2 (BioGRID) [PMID 32665550]; PDCD10 (IntAct/BioGRID) [PMID 18782753].
CTTNBP2 interacts with PKNOX2 (IntAct/BioGRID) [PMID 32296183]; PLEC (IntAct/BioGRID) [PMID 30021884]; PPP2CA (IntAct/BioGRID) [PMID 18782753]; PPP2CB (IntAct/BioGRID) [PMID 18782753, 26186194, 28514442, 33961781]; PPP2R1A (IntAct/BioGRID) [PMID 18782753, 28330616, 33961781]; PPP2R1B (IntAct) [PMID 18782753]; PRDM14 (IntAct/BioGRID) [PMID 28514442, 33961781]; RAD21 (BioGRID) [PMID 22145905]; RAPGEF2 (BioGRID) [PMID 25332235]; SPDL1 (BioGRID) [PMID 30258100]; STK24 (IntAct/BioGRID) [PMID 18782753, 23455922, 32707033]; STK25 (IntAct/BioGRID) [PMID 18782753, 23455922, 32707033]; STK26 (IntAct/BioGRID) [PMID 18782753, 23455922, 32707033, 35271311]; STRIP1 (IntAct/BioGRID) [PMID 18782753, 33961781]; STRIP2 (IntAct/BioGRID) [PMID 18782753]; STRN (IntAct/BioGRID) [PMID 18782753, 24366813, 33961781]; STRN3 (IntAct/BioGRID) [PMID 18782753, 24366813, 33961781, 35271311]; STRN4 (IntAct/BioGRID) [PMID 18782753]; TCP1 (IntAct/BioGRID) [PMID 18782753]; TNIK (IntAct/BioGRID) [PMID 32707033]; USP15 (BioGRID) [PMID 29299163]; VIRMA (BioGRID) [PMID 29507755]; ZRANB1 (IntAct/BioGRID) [PMID 19615732, 23277359, 33853758].